muscular dystrophy-dystroglycanopathy type C8
Homo sapiens, Alliance of Genome Resources disease annotations

A muscular dystrophy-dystroglycanopathy characterized by onset in childhood of a variable phrenotype that ranges from mild intellectual disability and gait abnormalities to asymptomatic that has material basis in homozygous or compound heterozygous mutation in the POMGNT2 gene on chromosome 3p22.1.

Identifier: DOID:0112382
Synonyms: Autosomal Recessive Limb-Girdle Muscular Dystrophy 24; Autosomal Recessive Limb-Girdle Muscular Dystrophy Type 24; LGMDR24; limb-girdle muscular dystrophy-dystroglycanopathy (type C8); MDDGC8; MUSCULAR DYSTROPHY-DYSTROGLYCANOPATHY (LIMB-GIRDLE), TYPE C, 8
Parent terms: is a autosomal recessive limb-girdle muscular dystrophy; is a muscular dystrophy-dystroglycanopathy
Evidence codes: IAGP association of genotype and phenotype

Associated genes (1):
- POMGNT2 (protein O-linked mannose N-acetylglucosaminyltransferase 2 (beta 1,4-)): implicated, IAGP
